Factor: ELF3 (E74 like ETS transcription factor 3) (part 2 of 6)
Species: Homo sapiens
Database: GTRD 20.06
Method: at least one ChIP-seq meta-cluster of the factor in the promoter, -1000 to +100 bp from the transcription start site

Bound genes, continued:
PWP2 RC3H1 ASCC1 TRIM47 PSMD12 C20orf141 GATC AKAP7 ENSG00000258474 PNPLA3 PACS2 LOC124901449 PDZD8 SELENOW STEAP2 HNRNPDL CFAP99 SSBP2 CPT1B TFAP2A ENSG00000247317 SLC35F6 INO80B-WBP1 CCDC28A ENSG00000279983
B3GALNT2 AC011498.1 MKS1 ADAMTS3 MMP7 RPS6KA5 RNA5SP283 ZDHHC21 CDKN2A C5orf47 C19orf33 BTBD18 MAPK8 CST1 ENSG00000255339 CDCA7L MAPK8IP3 LINC01697 AC005523.1 SF3B3 GNB1L HM13 WSB2 AC074044.1 CREBZF
SNORD114-1 LHFPL2 NIPBL PSMD14-DT LL0XNC01-250H12.3 XRRA1 GNB5 KRT10 TTLL4 WDR11 ENSG00000231441 RNF168 USP32 LENG8-AS1 LINC03013 VSIG10 SMCR8 PELP1 CDHR2 RACK1 STK38L F3 UQCRH MIR4422HG ANKZF1
ENSG00000230310 REXO1 DAGLA PPIL2 ENSG00000141979 RNF182 ENSG00000272693 GALNT12 COL11A1 FTX ADGRF3 PCM1 NSA2 MARCKSL1 GACAT2 BAMBI SLC2A1-DT ZNF398 SEMA6C LINC00612 APOBEC3B KRT13 LYRM7 ZNF778-DT PIGU
NADK2 ENSG00000249743 BCAT1 ZP3RP ENSG00000230185 PLCH1 DNAJC27 XIRP2 ENSG00000279879 AC011586.1 RPL32P3 ELN TNRC6C-AS1 ZNF202 MB MBLAC1 AC019254.1 PAQR9-AS1 RBM12B ENSG00000256073 NDUFA2 PLCG1 CDK5RAP2 RIOX1 TTC4
ENSG00000224505 CAPNS1 PLA2G4D TRAPPC9 ENSG00000224758 TMEM30CP ITPR3 RRS1-DT ENSG00000270504 ENSG00000271853 AC025442.1 AC021422.1 LRATD2 PGLS BASP1 SLC48A1 HAS2-AS1 SYT5 TPTE2-AS1 ENSG00000268053 LINC00682 TRBV29OR9-2 NRAS TNNT2 PSENEN
PSMB8-AS1 ARAP2-AS1 ARPC3 LINC02709 PLEKHM3 SAMM50 ZNF558 RNF13 RCN3 DPP3 STX16 CTU1 DGAT2 TIGD2 ZNF583 UNG UNC119 RPL28 ENSG00000257878 PGM1 SOCS3-DT ENDOU EDIL3-DT SRR PRR7
RPL21P126 ATP5MJ CYB5B CXCL2 ZNF441 SPG11 MPP2 DDX19B SASS6 ESYT2 MTG2 TMEM160 SLIRP ZFAND1 PROM1 RNF122 FKBP4 ENSG00000280959 ENSG00000276991 DTNBP1 ENSG00000226819 LOC100506235 SDK1 AC133106.1 ADGRL1-AS1
SEC23B FBXO46 IKBKB ENSG00000235689 LDLRAD4 RALGDS USP12 AC138393.3 ENSG00000240875 TRIM62 GARS1 UBL7 CHCHD5 WAC ENSG00000259425 AC008667.3 RNF139-DT SLC12A2 APIP ENSG00000263917 ZNF221 RN7SL832P RPS23 ALG8 C5
LINC00316 HNRNPL CCRL2 HHEX TAB2 TRIQK HNRNPA3 MMADHC RPS5 ACTL10 GJB4 TNFRSF10D LOC124904686 YPEL5 BATF AMBP TMEM14B-DT GALC CCL22 CCR7 AL512506.1 ENSG00000266575 GNG12-AS1 LCORL LRIG3
AC012055.1 GSKIP NMNAT2 PPIL4 GEMIN8 MRFAP1L2 ZNF549 SNHG5 TCF19 TMEM82 FCMR CDC42EP4 SNHG20 CENPU CEP170 PTMS SPEF2 ELP2 NCOA3 ENSG00000229334 CCSER1 AMFR R3HCC1 LGR4 TOX2
PMEPA1 PRKCQ POP4 RNU6-400P CLIC5 OTUD1 TXNDC11 NLN AL008718.2 ENSG00000215447 COL19A1 CARD9 AGR3 GPR35 ENSG00000236751 DNAI4 MAGOH DUSP28 TMEM169 AL157762.1 HSPA13 TFCP2 BOK EMP1 SIPA1
MRNIP ZCWPW1 LINC02762 LRRTM4-AS1 MRPS17 ZNF182 ENSG00000245552 ZDHHC4 MRPS18C AP003068.1 PPP1R3B ABCA15P SLF1 RARRES1 ENSG00000235382 CRTAP AC017083.1 ENSG00000264545 PIGV TMEM115 GPAT3 ENSG00000260156 SPIN4 ARPC4-TTLL3 APELA
ELOVL2-AS1 PNRC1 TDRD9 ENSG00000261147 ZNF574 CLUL1 RNFT2 ENSG00000259579 ENSG00000275386 MX1 LIMK1 NGLY1 SMIM13 BST1 ENSG00000273137 AC124276.1 APOC2 OSBPL6 ULK1 NENF MAPRE2 MGAM ARFRP1 RCBTB1 PKP2
KRT7-AS ZNF439 SPRY4 ARHGDIB TRANK1 COP1 WDR43 ENSG00000249572 CNTD1 MRM2 MCPH1-DT SBDS ELOVL7 INKA2 ENSG00000273796 MIR4727 SNRPC MYO1C ENSG00000279257 YAP1-DT IMPA1 ENSG00000253133 DHH RPL37 HAAO
VDR SSC4D SOCS6 HSDL2 RRAGC-DT USP1 DPYD-AS2 ENSG00000269307 WBP4 NXPH3 ZCCHC24 LINC00970 SRPRA VOPP1 AC015911.2 MIR4520-2 AL390294.1 ANXA3 TFEB CFAP97D1 ENSG00000269026 NCBP2-AS1 LINC00397 AC068724.1 IL10
GIPC1 AC006483.2 ENSG00000244573 KCTD16 ENSG00000170919 OIP5-AS1 ENSG00000205488 AXIN2 DOK7 MYO7A AF111167.1 NAA50 ZBED8L ALPK1 ENSG00000248503 ZKSCAN4 KCND2 ATF7-NPFF AC040963.1 ENSG00000280326 TMEM134 NPM2 ENSG00000279901 CUTA DSTN
NAGLU MPZ COL16A1 ARMC1 DCUN1D1 AP000640.1 PTPN23 TPRKB CCR5AS AC114803.1 SLC24A3 ENSG00000250910 LOC124906892 AC020611.2 ENSG00000255267 ZBTB45 ZNF594-DT SLC11A1 CIB2 MOSPD2 TKT YARS2 INKA1 OLFM2 ZNF25-DT
KBTBD6 MIR4645 RBFA HCG25 ENSG00000225931 ATP8A1 PEX3 ENSG00000259341 ENSG00000280426 NDUFA1 RNU6ATAC RNVU1-28 C14orf119 AC096920.1 AC008667.4 PSMB10 CLN5 G2E3 AC002064.2 HLA-DOA TMEM223 CTSZ ATN1 CLTB BFAR
MPHOSPH10 RECQL5 AC027277.2 CARMIL1 MIR616 MIR1225 SPPL3 THBS2 AQP7 C1QL4 YPEL1 ARHGAP19-SLIT1 DPY19L1 AC092327.2 ZNF106 CEP19 WDR1 AC006960.3 RBM3 SLC31A1 RNU7-169P ENSG00000251583 CPEB3 HLA-H UBP1
HSF1 LINC02983 AC021483.2 SLC1A4 ALOX15 H3C12 CYP7A1 ENSG00000272822 C11orf58 ENSG00000269107 SERTAD4 ENSG00000251162 NT5C EPHB3 VTRNA1-3 PTPRJ AC073263.2 GOLGA2P5 NCOR2 TCN1 MIR4650-2 SUPT7L SGO2 PLCB2 ABCA11P
AL590609.3 IRAG2 ENSG00000248846 GFI1 SLC35B4 DARS1 TTYH2 ACTMAP WWTR1-AS1 ENSG00000249262 SP7 LINC02541 AC124067.4 TIFA SENP7 SLC9A6 LINC01609 ODF2 ARMC9 PPP1R7 C17orf114 CYP2J2 MEF2A ENSG00000249345 DPP9
ATP5MF AC004870.2 ZNF862 NAIF1 PKD1L2 ZBTB40 CDC42SE1 BTNL8 AMBRA1 SCARB2 ENSG00000257135 ANO9 PACSIN2 ENSG00000227482 GGCT SIAE PTGS2 TEN1-CDK3 HELQ ENSG00000243007 KCTD13 USE1 AC145207.7 LGI4 PCMTD1
RPS20P29 AC008406.3 CUTC IGF2BP1 AIP MTMR3 OR10AE3P PRRC2B BECN1 FADS2 RN7SL592P BOLA1 NRDE2 USP16 RSPH14 ZNF81 ZNF136 TMEM105 SOS2 GAPDH DIABLO CALCB MIR200CHG PSG3 LMF2
LOC124909376 LINC01003 TTC38 SLC5A4-AS1 CIB4 NANS UBE2D1 NFKBIA CYP4B1 GADD45GIP1 EHD4-AS1 GJC3 CETN3-AS1 THOC6 HCAR1 PLEKHG3 BMF RFNG PYGL CEP95 ENSG00000277748 PELATON CFLAR HIGD2B RNF11
CA14 ZNF160 ENSG00000236816 HOMER1 ENSG00000197692 MRPL41 ENSG00000262001 CFAP126 LARP4B ENSG00000265888 SNTG1 CORO7-PAM16 AL138760.1 TRMT1 FN3KRP PTGR3 SRGN URAHP VPS18 ENSG00000260724 ENSG00000242147 AC105137.2 RAD51AP1 ENSG00000238755 ARHGEF2
AL117332.1 ANXA2 TOMM6 ENSG00000258404 OPA1 ZDHHC1 CEP55 KDELR2 ULK3 MIR5694 ZNF66 FBXW8 ZNF408 RPLP2P4 RPL12 COBLL1 IQSEC2 ENSG00000260565 UGT1A6 RPL13A RNY4P10 BCAM SH2D3C ANKRD33BP1 NTMT1
ZNF536 TASP1 SOCS3 NUP43 AGRN MIR6720 EEF1G CHTF18 DOC2A UBXN8 ENSG00000235497 SNX27 ENSG00000150526 NOX5 PXT1 STIM2 LOC101927344 TTPAL LOC100287808 AC011468.5 ARHGEF38 LOC124900324 ROR1-AS1 FKBP8 AC092140.1
IRF3 MIR4456 GNG4 GRK5 NUDCD1 RPSAP27 AC006064.1 ATP5PB AL138831.1 KIAA0040 AC091231.1 LTBP1 RAD1 MPHOSPH8 RABIF SDE2 LOC105374524 MAP7D1 PSMA6 TEX10 ENSG00000223749 MIR638 ISY1 ENSG00000233255 NDNF
UGP2 MXD3 CKAP2-DT PDE11A HHLA2 MIR3140 LAT LMNB2 NBN CAPN8 CDKL4 TPI1 RBAKDN TDG PLEKHM1P1 AC007996.1 ZNF808 MCM3AP GLS2 KLHDC9 C1orf159 AGAP1-IT1 PDAP1 RIOK3 E2F4
EML2 AC027644.3 H4C8 SSTR5-AS1 ORAI1 AC020931.1 STRA6 ZNF121 Y_RNA ENSG00000241146 MYL6B ENSG00000251151 MT1F CYP2D6 ENSG00000260899 IGFBP6 CEACAM16-AS1 LINC01098 TCTN1 MIR4522 CACNB3 ENSG00000225205 IDS KRT223P HCFC1
ZNF175 CAT AC007686.3 ENSG00000237784 CCDC171 SAGE1 ANKRD49 ENSG00000254554 FCSK ZDHHC12 ENSG00000273062 ENSG00000238178 PXN DDHD2 FAM111A-DT QRFP CYB5R2 ATP5MC1 TIMM9 STON2 RNU6-928P RAB11FIP5 AC106874.1 SRSF10 LIX1
ENSG00000267002 STMN3 RBM42 ENSG00000198948 UFM1 UTP4 NEBL MBD5 PELI2 C3orf70 C1orf53 PSMG3 EIF2B5 USPL1 HELB ZNF573 DNAJC6 GCAWKR TSC2 SIPA1L1 LYRM1 MYC FEM1A PCDHB16 COL12A1
PRDM15 ENSG00000279048 PIP4K2B AC007463.1 RXYLT1 SNW1 USP35 ZNF257 SLC44A4 FUBP1 GUK1 CYP39A1 COL21A1 CCDC106 TFB2M HMOX2 AL160408.4 C16orf95-DT PPWD1 LOC124904613 ENSG00000250099 PRPH ZNF500 PLA2G4B TMEM263
GREB1 H4C6 ENSG00000229112 RNU5E-6P AC099524.1 PTGFR ENSG00000258689 RPL22P2 DNAJC5B ADAMTS7 ZKSCAN3 AC005540.1 LINC01353 METTL2B TMED1 ENSG00000280194 AL133232.1 IGHV3-64 NSDHL SMASR PRKCQ-AS1 HPCAL1 PSMD2 NIBAN2 THUMPD2
AMMECR1 AC118658.1 AP003472.2 SNORD15A EMC3 PXDC1 AC027682.4 SRF ENSG00000248117 MAF ABHD2 PBXIP1 TCAIM ERI2 ENSG00000282682 CCT6P1 ZNF271P LINC02243 ENSG00000225728 LINC01559 ZNF711 ADORA2A SCAMP1-AS1 SLC43A3 ZNF451
TBC1D25 ENSG00000267751 ENSG00000152926 LYZ RPP30 KIAA0319L LINC00460 RN7SL621P SEMA3G SLC29A2 GSPT1 AC245052.1 HSD11B1L FAM24B CDC25C NCAPG H2AC4 SPTBN1 ZFP62 FLOT1 ZNF626 EIF4A3 TIMM8A ENSG00000205794 CIDECP1
DUSP18 ENSG00000213228 RPL21P7 GK5 EXT1 RTEL1-TNFRSF6B AC010333.3 MAP4K4 SPRR2D LINC01844 SPDYC SUOX AC022784.6 PKD1P2 MTARC2 POM121C GFI1B TMEM86B ADGRB3 TMEM201 HYAL4 CCDC69 PIK3IP1 GHRL C2orf68
ENSG00000250900 PCBP4 YBX2 LOC124904917 ZNF681 RRP15 ORM2 BBOF1 SH2B2 ATF6 PRR12 PSIP1 LAPTM4A IL23R ZNF805 HEMK1 HRH1 TBX1 NCAPH2 PSME3 AC004854.2 RC3H1-DT ENSG00000235042 ZNF749 LOC613206
POLR2J4 RNU6-433P LMBRD2 WDR55 TSC22D3 MT-CO1 TYRP1 ENSG00000227398 MEIS1-AS2 GRM7-AS3 KLHDC10 PTRH2 LRRC1 RNU2-17P NUBPL HSD17B7P2 C16orf86 ENSG00000216740 DCUN1D4 NMU S100A4 SRSF5 BOD1 DCTN5 ENSG00000275348
TRERF1 PRMT9 ADAMTS17 ABL1 ALKBH4 RNGTT TSPAN6 THAP11 ENSG00000260658 MSLN LARS2 ERICH4 FOSL2-AS1 TRIM11-AS1 EFCAB5 ORC1 ABHD12 TBC1D9 CHRDL2 TMEM205 EML5 DNA2 FYTTD1 PRKAA1 TUBA1A
TMEM67 FLJ33534 SPATA2 MRPL18 SLC2A11 CBR3 NDUFS1 TNFRSF10B-AS1 SPATA41 MTX1 GOLGA7B-DT H2AZ2-DT FKRP LMNA RNF113A AC087190.2 SAFB CDH2 AF213884.3 GLE1 BAIAP3 DLX2-DT LARP4B-DT PTPRS GOLGA1
RNU6ATAC32P RNU6-1273P HSBP1 UBE2E3 ENSG00000227959 RNU6-1158P SLC19A1 ADNP AGPAT2 NSD1 METTL15 APOBEC3H RNA5SP429 TSSC4 GABBR2 ESPN NTHL1 LOC105372988 SERPINB7 CAMK2B RETREG1 TEX14BP MIER1 APRT OBSL1
MRPS16 KCNIP2-AS1 SNF8 SMYD4 TCEAL4 LCMT2 NKAP PUS7 PYHIN1 SLC41A3-AS1 CDKN3 ENSG00000214826 AC084082.1 IFT27 AC106791.2 ENSG00000236347 ARHGAP12 AGT ZNF280D PLBD1 AL132801.1 VN1R13P RAD54L ODAD3 MXD4
MIR199A2 KPNA6 PCBD1 TBL1XR1 AC037450.1 LINC00240 HNRNPC RPL19P3 SEC22C TRAPPC2B ENSG00000258665 ENSG00000241383 FBXO3 ENSG00000267312 TBC1D20 KLKP1 RPS21-DT FBH1 TNFRSF10A NCAPD2 AC013546.1 ZNF460-AS1 SENP5 ENSG00000280684 LYRM4
AC020891.2 PTPRE USF3 AL138895.1 GTF3C4 PPFIA2 MFF-DT POLR1F GPR160 RN7SL132P CNST ENSG00000259068 PCDHB9 TM9SF1 ATP5MC3 TRIO EML3 BTK AL049874.3 ENSG00000264488 EXD3 AC004825.2 BATF2 ENSG00000229386 AC051619.8
HSD17B14 SIDT2 TRPC1 CRYZL2P-SEC16B LOC101927410 ENSG00000283411 CEP70 MIR6737 ZNF8-DT CSNK2B LINC01235 GANC PPM1M M6PR AFM AL356019.1 HINFP RNASEK-C17orf49 ENSG00000279744 ENSG00000265794 RNGTTP1 AL731684.1 UPK2 LINC01273 TMEM237
TIMM17A ATIC CNOT8 LINC01990 GABRB3 CAMK2D PDGFRB C1GALT1 RPLP0 DICER1-AS1 PLCD1 VGF LOC105369728 ENSG00000224856 SART1 ENSG00000273249 SDR42E1 CD63-AS1 ANKRD13D S100A5 POGK DFFA DCTD DNAJB6 DHX33
AREG THAP2 MAP2K2 AC011518.1 NUP58 LINC01366 RASA2 LINC00339 RAD51B AC026191.1 ELOA-AS1 CENPX URB2 KCNH6 NDC80 NPAT RNASEH1-DT PDCD10 C1QTNF5 SAMD3 BRD7 C6orf15 ENSG00000228624 PPP1R14B ENSG00000271495
LENG1 MS4A15 HSF4 PLEKHM2 ETV3 KHDRBS3 ENY2 ZNF410 NDE1 APOOL STAT5A MRPL19 CCDC77 CDNF GAN TINAG IFIT2 KLF11 PDLIM5 ENSG00000263884 COMMD3 EEF1B2 ENSG00000260249 AIMP1 ENSG00000279227
PRPF4 RAD51D ENSG00000184220 UBAC1 SAP30L POLI MIR4715 EFHC1 FSTL4 AC092068.1 AC105020.6 AC011337.1 RPE CFAP95 CCDC28B AL121790.2 AC021549.1 IL7R MACF1 TRBV14 SNORA24 STK38 ACY1 ARHGAP22 AC053503.5
AC027763.2 ZNF461 ZNF585A ALG1 H2BC9 AL583839.1 ENSG00000258175 ENSG00000261553 MICOS10-DT ENSG00000257830 MRPL28 UBQLN1-AS1 MIR155HG WDR73 ZNF572 COX7A2L ATP9B SLC22A5 ZNF321P AC108156.1 LOC124906712 ENSG00000230952 RPS6KA3 STAG1-DT ENSG00000218617
LOC101928924 SLC39A4 MTSS2 BIRC6 ENSG00000267552 ENSG00000262400 ENSG00000270896 AC026316.2 TAPT1-AS1 GGA3 MFSD8 IL2 KLF7 SMG1 ENSG00000236527 ALDH16A1 ZNF22-AS1 RNVU1-15 ICAM3 MBD1 CBLN3 LSP1P4 ASF1A FOXD3-AS1 ENSG00000231856
ASAH1 ZNF670-ZNF695 SLC38A2 ENSG00000216378 ENSG00000225850 ENSG00000224968 C2orf15 MIR4500HG ENSG00000279183 OR2A14 LOC124901020 DND1 LINC00707 SLF2 GCDH ANKRD20A11P TOM1 SPECC1-DT MTTP SLC36A3 ITGAL TOX4 AL358613.2 MSMO1 BRCA2
SMAD4 Z99774.1 BRD8 LOC107986277 SLC25A22 ING4 YIPF1 TMEM185B ENSG00000267340 PTER HUWE1 KRT80 TPRG1 WASF2 ENSG00000226239 GRIN1 RN7SKP46 ATP6V0D1-DT VPS37A MON1A ARF5 SLFN12L TWF2-DT LNX2 RHOA
ENSG00000267280 TAF1C IDE CPS1 NXT2 BCCIP AC079949.2 CYTIP WFDC2 C10orf55 ANKRD34A CYP17A1 PPT2 CEMIP2 GALNT3 TOX3 RPL34-DT SLC1A7 KLHL34 AP001880.2 FRG1BP NFKBIE TMEM198 MIR1915HG PKD1
APOM MRPS9 CCDC126 AP1M2 RNU2-4P KRTAP5-6 C5orf34 RPL15 CREB1 ZBED5-AS1 RHOD SKOR1-AS1 LMAN2 STAR DNAAF6 LOC388282 CLPTM1 EIF2AK3 ING1 GPM6A PROM2 PER1 RPGRIP1L GHRHR ENSG00000214189
MAD2L1BP AC078828.1 ZNF235 MYO3B-AS1 ATF5 TGS1 CYP2B6 PSTK MAK DLL1 ENSG00000277757 EPOR TPPP RAPGEF4 AC025278.1 ENSG00000279014 CFAP73 ATF4 GPKOW RAB5B SPRR1B DPYD RBM15-AS1 RNA5SP323 ICMT-DT
WASL ENSG00000237436 ANKRD17 TEDC2 CAGE1 SH2B3 C1orf198 FLII TMEM143 OTUB1 AKR1C3 PTGES3L-AARSD1 H1-10 ENSG00000238266 PIN1 PIMREG ZNF621 ANKRD46 MMEL1 AC064807.3 HSD17B2 NISCH IFIT3 TAPT1 KCNT2
RANBP1 AC092944.1 CRYZL2P AFG3L2 ENSG00000267475 C11orf52 FSD1 SCAPER ENSG00000212127 SUN1 JPT1 BTN3A2 EMC9 TARDBP SPOPL C8orf44 AL355303.1 RNU7-160P ENSG00000227790 ARG2 GNAS IST1 ITGA9-AS1 SLC35D3 ENSG00000215367
ELOVL2 DNAJB13 SLC44A2 ZNF225 SHC4 SCNN1G CRABP2 MYRIP ENSG00000276089 ESPL1 GRB2 DOCK10 DYNLL2 FGF5 AC087289.5 OSTC ENSG00000271784 ENSG00000228751 KCNF1 UST BLTP3A TCAM1P MED25 FGF9 ENSG00000263934
LINC01833 MICU1 CYFIP1 UVRAG PCYT2 KLHL18 ATP11C TNFRSF8 SLC17A5 ZMYM6 LINC01923 SNAP25-AS1 TOR3A GRIK1-AS3 ALG12 RPS20P25 CLSTN1 THOP1 INCA1 SLC2A9 PROSER3 SMARCA5 AL355112.1 ATL2 ENSG00000280440
ANKRD2 FGF20 GRHL2 ENSG00000273345 JADE1 B3GNT5 AGAP1 MPHOSPH9 ENSG00000228265 HDAC1 AP2A1 XRCC4 CLINT1 RANBP3 AC012615.1 NFYA ENSG00000267146 ENSG00000226355 PYCARD AC108752.1 ENSG00000179038 MOB3C AL121985.1 TWNK GNG11
FTLP10 ITIH1 NAPRT RPP25L FBXO27 ENSG00000279591 AXL UCA1 AURKAIP1 FZR1 MAD2L1 CPE HHATL TMEM147 ENSG00000267986 ENSG00000176659 MYNN PURB KLHL2 ST20-MTHFS SLC25A44 AC008897.2 RN7SL369P LRRC8C AC119677.1
ENSG00000251516 MORN3 GGN WNK1 TMEM150A CDC37L1-DT SLC8A2 ATP6V0E2 IL4I1 COX5BP2 USB1 MGMT EHMT2 LOC124900364 ENSG00000224666 EVI5 NUDT16 ASB16-AS1 AHSG LOC107984010 EIF6 LOC124902923 AC020656.1 HS3ST2 MMP10
RPL7AP82 LMNTD1 TPGS1 ENSG00000225138 RCAN3 RNU2-6P RNU6-1191P SERPINB1 LOC646548 USP34 DTNA LENG8 BEAN1 MDN1 MYH9-DT CCDC24 CYP26B1 SLC39A11 SEC13 PPARA ZNF814 PLAGL1 AOPEP MRPS18A WASL-DT
EPHA4 PVT1 ENTPD1-AS1 SLC7A11 TOM1L2 ZFR2 RNU6-951P LINC00323 MPPED2 DCAF1 ZNF24 SSBP1 ZNF433-AS1 ENSG00000280649 RBBP5 SNORD54 OLFML3 AC135782.3 ADPRM ENSG00000254601 LOC124901506 TMEM267 ENSG00000258457 PRMT2IP CNKSR1
MC3R SAYSD1 LOC124906377 CCNDBP1 CCDC181 CLHC1 MTA3P1 FAH RNU7-27P ETV2 TM4SF4 AL160411.1 AL137856.1 VASH2 FZD10 ENSG00000267653 ENSG00000267827 DNAJC2 UBN2 SHCBP1 ENSG00000178596 SLC25A46 ZEB1 AHI1-DT LINC00601
PER2 TMEM68 SLC40A1 LRRC59 COMMD6 MBOAT7 BAG2 ITGA2-AS1 ENSG00000276680 PPCDC PRKD3-DT MHENCR TBC1D22A NEIL1 SLC25A36 TM9SF2 MAP3K2-DT SLC51B ENSG00000244668 ENSG00000206828 CC2D1A SAAL1 AC093752.2 ENSG00000233643 CDC7
SLC31A2 CCDC42 AC079384.1 AL590787.1 MRPL33 KDELR1 MIR4664 DBF4B CACNA1D STX3 ENSG00000234695 MYO1E AC078850.2 CARF GSK3B TAF12 MTCO3P47 TRNAU1AP DHODH CHN2 TNNT1 ACSL6-AS1 RNF19A CHCHD10 HDAC8
DCUN1D5 COX7C HYAL2 PIGA ACACA TIAM1 ENSG00000249661 LARP1 ALG5 NID1 KIF2A ACHE HM13-AS1 FGD5-AS1 FNIP2 ERGIC2 ENSG00000280093 AL162431.1 TLR1 ZNF76 VWDE ENSG00000238123 OOEP ENSG00000274798 AC245014.1
SEPTIN9 SECTM1 ATF3 UNC5C SARS1 NAT8 MGAT2 CHRNB4 IRF2BP2 RHBDD2 STEAP3 ARHGAP10 ARIH2 POP7 ENSG00000279958 STK32B PIGO COL13A1 RNU4-41P DLX2 GOLM2 LEAP2 SERPINA11 ENSG00000229388 NEIL3
ENSG00000250938 CLDN7 RNA5SP326 DEGS1 ANAPC10 RNF146 ENSG00000276116 ENSG00000259522 LURAP1L TYMP MIR6833 MT-ATP6 NOL3 GALNT14 WDR93 RNF103-CHMP3 NID2 FMO5 ZNF705A OSBPL10 KCMF1 CSGALNACT1 LINC00589 AC016027.1 ARL2BP
TLE6 USP33 ENSG00000253196 TTC39A-AS1 RNA5S17 SCAMP3 RBPJ LRRC8E EPG5 VDAC1 AC004241.4 RAB10 CASP6 RGP1 SOAT2 PPP2R3B POLR2I GORASP2 PPFIBP2 CCDC33-AS1 RCC1L TRCR1 SFXN4 LINC02898 MVB12B
ELL2 PCSK5 ZNF658 HYAL3 C19orf25 ENSG00000279696 YWHAG CACNA1G ETFRF1 ENSG00000177822 PAICS ENSG00000242198 RNF214 RCC2-AS1 PATL1 KLHL26 P4HA3 MGP ASPM TTC6 SNX24 HSD11B1 PAXBP1-AS1 DYNC1LI1 PPP6R3
C12orf57 GMPPB TSPAN13 SEH1L AC084211.1 TAP1 DKK1 KNSTRN USP54 ZNF33A ZNRF3 COL18A1-AS2 MAP3K8 PXN-AS1 C3AR1 ENSG00000261029 KCNE3 MGLL ENSG00000233483 KIF23-AS1 EP400P1 H2BC7 NPAS2 EMC7 LINC02572
LINC02372 PRR5L CTSS ENSG00000279306 KCNB1 ADCK5 ENSG00000242242 PCID2 RPL35A WASH3P SNX19 F2 PEA15 CYSLTR1 NME1 HMGN4 SNHG1 EIF1 AC016687.2 CISTR WDR11-DT MIR3143 DDX49 TNFSF10 TRIM17
ENSG00000116957 MAPK8IP1 EMB PSCA AL162311.3 BAG6 ENSG00000231711 DENND4B MIA2 RING1 ENSG00000248993 ENSG00000219992 ENSG00000270299 ST3GAL4 PKM GLOD5 ENSG00000244167 AC242426.3 CSGALNACT2 CCZ1P1 RNU4-13P RPL3P4 IP6K2 ENSG00000235944 B2M
PACRGL COX6A1 NKPD1 MIR375 NCOA4 IL18 SNX12 CTNNA2 HISLA MYO7B GLIPR1L1 ENSG00000276208 AC009093.4 PTS SP110 C1GALT1C1L ENSG00000257680 UBA5 CSNK1A1 HP1BP3 SIRAL1 ENSG00000228616 AC144836.1 TSEN34 GCN1
PRTFDC1 LANCL2 PTPRK PRMT8 ATE1 DDO RNU6-709P CPEB2-DT RN7SK YTHDF1 TXNL4A SOX13 CPNE6 RNU7-195P MIF ENSG00000232022 ZNF559 ENSG00000260782 PLSCR3 ZNF285 PTDSS2 ATP6V1D WDR18 UBE2V1 UNC5A
LIPT2 ENSG00000239881 RBM34 LIAS RNA5-8SP7 MEIS1 COLCA1 FHOD1 ALOX12B AL139807.1 CDC45 NCAPGP2 ENSG00000232173 NUF2 MARCHF5 GRAMD2A OAZ3 ENSG00000213310 AAMDC ENSG00000257531 FAM86C2P ENSG00000178882 AC022098.2 GALNT6 ELOVL3
L3MBTL2 LINC01260 APEH AC074327.1 ZNF503-AS1 SAT1-DT PYY ARHGAP19 OTOR ZNF688 BACC1 CCDC124 CLUHP3 MED17 TOGARAM2 CD274 NLRX1 SLC9A8 LBR ZNF630 ENSG00000226515 SPECC1 KLKB1 IDH2 CNIH2
CENPS-CORT ASCC3 ALG1L1P TRADD SIGLEC15 CCDC121 RELL1 AC012313.7 CENPT SDCCAG8 AL049775.3 UBE2Q1 CRIP1 REEP6 AIMP2 LYPLA1 MRPL22 BAZ1A-AS1 AP001437.1 CSGALNACT2-DT CRYGS CASTOR1 ENSG00000255432 C2 AL020997.2
OXTR KPNB1-DT VTRNA2-2P EFR3B MSANTD2-AS1 C1QL1 DHFR POLR3A ITSN2 MPIG6B LRRC8B C5orf15 ZNF318 ENSG00000243491 PICSAR MID1IP1 POLK MRPL45 KBTBD2 ARSG RAD18 ACVRL1 IMPDH2 ZNF12 MIR542
LOXL4 HAPLN1 ENSG00000257921 LINC01587 EPHB6 SRGAP3 SEC61B LINC01270 NSMCE4A ENSG00000267120 AC127024.3 XRCC5 WASHC2C AC121338.2 RASAL2 LMTK3 AC004233.3 GLI4 RNU6-1023P RPL34P18 ZNF429 DXO MIR5707 ST3GAL1 ENSG00000237980
ENSG00000267852 ZNF8 SLC6A12 BANP ARCN1 POLR3GL MRPS24 ACADVL B9D1 ADAM20P1 LINC02205 KDM1A GFUS LINC00954 RN7SKP130 B3GAT3 SLC25A5-AS1 PMFBP1 KRTAP9-6 MDFI SLC17A2 GTF2B RASGRF2 TRPV2 ASH1L-AS1
PSMC6 STIM1 USP11 TGFB2 RNU6-919P TMEM218 IPO11 ST6GAL1 MATR3 GALNT11 ZNF100 ITGB1-DT ALG6 SERTAD3 SERPINB11 MYDGF PPRC1 NRBP1 SLC38A7 ARL14EPP1 PLK4 PRNT ZNF786 HTR3A RHCE
RN7SL304P LRCH3 ENSG00000226803 RAP1GDS1 HRK LHX3 QTMAN ABTB3 NEK2 AL121761.1 MAN1B1-DT PIWIL4 HPS1 SYS1 WAS ZNF568 CDK8 YWHAZ ZNF280A MIR4488 XAB2 TIGD5 ADNP2 LINC00410 MEA1
BROX LOC105369147 GDF5 ALKAL1 C1QTNF12 KCNS2 MAGI1 SRRM3 NPTX1 HMCES ELMOD2 ULK4 RASSF5 EIF4A1 DNAAF8 LATS2 DHDDS ENSG00000213486 ENSG00000215067 YKT6 PRMT5 ORC5 SIRT7 CEP78 UPP1
SNHG3 UQCC3 AC090630.1 CALML4 AC012366.1 ASAH2B UQCC4 ENSG00000278962 ENSG00000214347 ENSG00000139323 PACSIN1 RNA5SP60 POGLUT1 DELEC1 CETN2 TYW1 ZWINT MOSPD1 ENSG00000250914 A1CF LSM8 TCIM RAB11FIP4 RGS14 LINC00466
AL158801.3 IFT140 KRT4 AQP3 CXCR1 ATP6V0A2 FNDC5 TOP2A MIS12 CA2 NPHS1 KRT23 ENSG00000264527 RARS2 NRP1 STYX TAF4 RSBN1L XKR8 AK9 EIF3M TMEM92 GIT2 SENP2 EML4-AS1
ENSG00000272617 SARAF TUT7 PLEKHG1 ENSG00000249819 CD55 CFL1P1 USP2 ENSG00000231187 FAM114A2 LYN SNURF ZNF587 NCOA2 SPCS1 LGALS9 FARP1 IL9 ENSG00000253772 ENSG00000198211 CDK12 EGLN1 STXBP5-AS1 ENSG00000257839 MYL12B
DRG1 DENND5B HDAC6 ZBTB44-DT GRIFIN ZNF816-ZNF321P SFI1 RASL10A DDB1 MIR1538 ZNF433 MTMR9LP SLC17A6 PPP2R1A GTF2E2 C2CD4A CTNNBL1 INAFM1 SREK1 AC091564.6 MSRB1 HECW2-AS1 MAN2B2 PIK3R4 ENSG00000229291
LOC105377134 CFAP276 CTTNBP2 SNX21 ELAPOR1 GNAL LINC02404 DDX60 ENSG00000260420 PLAAT3 RHBG AC007608.2 RGN TSR3 ENSG00000258504 RNU6-191P LINC02944 AC068888.2 CAPN12 ENSG00000261459 C19orf84 PIDD1 LRRC37B TFIP11 SRRT
AL353747.2 ABCC6 CSRP1-AS1 AL109811.4 H2BC6 AC011466.1 NOC3L AC093642.1 MORC2 SKIC8 PPIAP63 LHPP SNRNP200 KIFBP ENSG00000204121 KIF1B RNF24 UBR7 DNAJA1 ACP2 LGALSL ENSG00000258469 ENSG00000227634 ENSG00000249679 EFEMP2
RBM33-DT ENSG00000250362 AGBL4 SMPDL3B P4HTM CTR9 PCCA ENSG00000273171 MAP2K7 RIOX2 KCNJ4 NEUROD4 GMPR2 AL121672.1 LOC101927608 RPAP1 BCKDHA SUGP1 DNAH11 RN7SL525P AP3B1 TRAPPC6B ACSM2A CARTPT AGR2
ENSG00000261485 NF1 EXOC8 HSPBP1 GPR141 ZDHHC9 DBR1 ARL6IP4 GTF2F2 THOC1 MED28P3 MRPS35 CYYR1-AS1 ARPIN-AP3S2 ENSG00000247844 VRK2 PPT2-EGFL8 ENSG00000103472 NPR3 PHACTR3 TBC1D16 STARD9 ENSG00000229947 ENSG00000225727 RSF1
DDX11 RNPEP RDH13 FAM91A1 MIR4479 TMEM63A ZBTB5 VEGFA ENSG00000251357 ENSG00000255568 SULT1A2 MYH7B CTSL NANOS2 ZNF181 MAST1 IFT25 IGF2BP2 FKBP14 APOH FBXL6 MIR7973-1 LOC105372295 SNORA57 AL583722.4
MYOF POLR3D MDM2 CDK20 AC027601.3 GALT SLC15A4 EIF4G2 ZBED3 ENSG00000255326 P2RX4 ATAD5 CFH PPP1R1C ENSG00000169093 LINC02777 AL122008.1 UPK3B MT-ND4 INTS14 AC073508.3 LRCH4 ENSG00000225039 RIGI NTAQ1
MRPL49 ENSG00000259670 FRAT1 LINC00616 LINC02980 ENSG00000277563 PRR29 NDUFS3 MRPL24 RUFY3 PNKD LOC101928525 TP53TG1 TMEM72-AS1 GSX1 BTG2 TENM4-AS1 EOLA2 MIR620 TM6SF1 RNU7-74P SYT14 ENSG00000260519 SRRM2 ARID1A
RAB27B GTF2I POSTN ENSG00000179362 CABP1 SARS2 LOC107984643 MAP3K10 EVPL TTC21A AC004803.1 POU6F1 PIK3AP1 KLHL30 ENSG00000233673 CNIH3 VPS37D ENSG00000279711 RBBP6 AC118754.2 AC091212.1 ENSG00000225216 EPCIP-AS1 SNAPC2 ENSG00000251396
DCAF10 GBA1 LSG1 TAOK1 PIF1 ENSG00000256237 IWS1 LINC00847 NXNL2 LOC101928881 TCP11L2 ENSG00000213016 JADE2 COTL1 UBE2L5 ENSG00000271049 AC091062.1 SMAGP DNTTIP2 WBP1 TRAF7 NKD1 ENSG00000250762 MRPL1 BBS7
MSRB3 ANKFY1 SS18L2 NUP54 SFSWAP LSM10 RGL3 FHOD3 SCRN2 AL592166.1 ZNF845 THBS3-AS1 ZBTB33 LOC100533787 NDUFAF2 ENSG00000270982 SPTLC1 SH3BGRL3 MIR4421 ENSG00000232912 MIDN AC010547.2 ZNF747-DT IPO7 MTMR9
MTFR1 LINC00910 SUCLG2 ARHGDIA AC068580.1 ENSG00000232756 AC022211.3 ENSG00000225880 SLC25A3 ARHGAP27P1-BPTFP1-KPNA2P3 RWDD4 RLIG1 SLC46A3 SLC4A1AP SEPTIN7-DT ENSG00000257718 KHDC1-AS1 LINC00523 LRFN2 H2AZ1 ATOSB SFRP4 CDKL3 SATB2 RPS20P33
RAVER1 FO704657.1 REV3L LINC02331 RN7SL394P AC105094.2 LRRC78P ITK MAN2A2 LINC01555 SGCZ CMTR2 PCDHGB7 ZNF773 NOL6 NEK11 TMEM109 SNRPD3 CHAMP1 DDIT3 TTC39C SNORD118 CDCP2 ENSG00000227803 ABCC11
CAPN2 PSMC3IP TEAD2 HSD17B10 IQGAP1 ENSG00000231529 SNORA50C ENSG00000267395 PCDHA12 RAB27A AGK IGLVV-58 MIR6853 EPHB4 ZSCAN5A RNU5F-1 ENSG00000253917 GABARAPL2 LOC124904478 ZNF516 AOC3 ENSG00000229931 RBAK SCG5 ACACB
MLF2 ENSG00000272896 ENSG00000253330 FOXD1 NIPSNAP3A HSD17B6 ENSG00000230658 HMGA2-AS1 RNU6-599P LINC01537 PRICKLE1 GPSM2 ZCCHC4 RBM10 LPXN NNMT SREBF2 ISY1-RAB43 CCNL2 ABCB7 CYCS KATNBL1 IGF2 SNAPC5 RIDAP1
RPL21P117 DHX35 ZNF28 PANX1 LOC105372040 TOP3A CCDC144A CRHR1 PUM3 LINC01128 SUCLA2-AS1 NFATC3 KAT2A SNORD101 CCNB3 AL358472.4 FICD DENND3 ZNF2 LOC100129434 GSN-AS1 FRA10AC1 ACOT6 DHX57 ENSG00000255198
FOXO3 ENSG00000228903 ITPRID1 ENSG00000256448 ACAP2 MMP13 SAXO1 TAFA5 TEFM SV2C MIR3165 DAG1 DIP2B ZNF436 APC2 LOC101928389 SRRM1 ITPA ENSG00000224157 DET1 MEF2C TOP1 SRRM5 ADAM8 NHS
FAM135B RAB11B PRICKLE3 USP40 STIMATE PIK3R3 MANEA ZNF737 ENSG00000228702 LOC107986768 ENSG00000271284 CAPN13 RBM48 NCDN BCAS4 IGKC SETD4 BTBD19 TMC1 ID2-AS1 GALNT5 CDON GXYLT2 RBM33 RPS17P7
RNA5SP268 TPCN2 ABCC4 RGSL1 AC073657.1 MIOS ENSG00000272104 ZNF304 PCDHB2 TMEM253 AC023906.3 RND3 ANGEL2 EPS8 EREG AC145285.3 HTRA2 ENSG00000283563 ARPC4 TBC1D2 PARD6B ZBTB26 ANKRD39 RNF225 FANCE
TNIP3 ENSG00000255270 SNORD59A ANXA2R BACE2 ZNF775 MBNL3 CBFB AP003419.2 AL356421.2 GABPB2 AP005329.3 ENSG00000244153 ENSG00000252139 RBPMS-AS1 SRSF2 ENSG00000281311 ZNF77 AC013451.2 FAM218A TRAPPC10 LINC02174 ZNF417 EVPLL LINC02583
SUMF2 CDK18 KCNJ2 ZNF134 VPS39 ENSG00000279212 ZNF276 LINC00687 ABCA6 ARPC2 SNX25 CATIP AC004771.4 ENSG00000273129 SOD1 ZNF230-DT PRKAR1A GCNT2 ING5 PTK2 FDX2 GPR87 AC010445.1 CHST15 MAEA
ENSG00000235645 DCDC1 MDH1B RABL2B SLC71A1 TOMM7 DLG1-AS1 ENSG00000228015 AMZ1 LOC105373496 AL078645.1 RNU5F-7P RASSF7 TCEAL1 THBS1 AC011495.3 IFI27L2 PLIN4 CCDC92B ICAM1 ENSG00000268858 EFNA3 MIR569 DCAF5 KYAT3
PGBD5 ZNF281 MIR4276 THOC2 SNORC USP44 LINC01132 AP000821.1 MAZ ENSG00000227236 VARS1 CLPX GLYCTK ADAMTS9 NAGS SH3BGRL INPP5A STK35 ENSG00000273270 ENSG00000235586 PCDHB17P MARVELD3 PRR14 NEK4 BCAP31
TSPAN1 LINC02285 NCOA7-AS1 LINC01431 EXOG ALKBH5 MIR99AHG PRAME KIAA1217 ARFGEF1-DT PPP1CC AC008121.2 UQCC5 TSG101 AC004231.3 SLC26A7 H2BC8 PEX26 DSE DKK2 TBC1D9B SLC39A6 ENSG00000180071 LINC00562 CCDC158
RNVU1-19 RPL18 KCND1 ENSG00000279708 LOC124904634 CDKN2C TLCD3B ARID1B DST ENSG00000226330 REP15 AL365436.2 AK3 RPL9P14 UGDH-AS1 PDZK1 AC005225.2 TFIP11-DT AL357078.1 CT45A10 ITPKC CCDC116 NUDT3 TUBB8 TPM4
ELMO1 RFWD3 ELOA FBXO42 DACH2 HIVEP2 AC008641.1 hsa-mir-423 MAGEB5 TMEM59 ADGRA3 EML4 PNPLA8 RLF COPB2-DT TBC1D17 SRSF11 CHTOP GPS2 AP5Z1 JTB CEP57L1 ZNF133 ENSG00000229155 SMG6
MYO5C LINC00626 AP001062.2 ENSG00000229599 CHMP4A CCDC86P2 DDI2 AKAP1 SUCLG1 LOC101927822 TGM2 LOC124903667 ENSG00000261431 CYBC1 ENSG00000263293 ARHGDIG ENSG00000267737 LINC03051 RNU6-8 DYNC2I2 KEAP1 CRIM1 DNASE2 AL139424.1 HEBP1
SNCB ENSG00000266202 DKKL1 CRELD2 TMF1 FZD2 CDR2L HOXA11-AS HOXB5 CKLF-CMTM1 ZNF428 AC008572.1 LRIF1 FANCM MAPKAPK5 DEAF1 FAM135A-AS1 LINC00607 MTMR11 RNASET2 PLEKHG2 GART SOAT1 TOR1AIP2 ZNF519
MCM5 LY75 ITGA3 SAC3D1 AMN1 ALDH18A1 ADM2 SLC9A3-OT1 TFAP2C ENSG00000275634 AL352984.1 PAX8-AS1 P4HB RAB6A IPO8 POLR3H ENSG00000254979 MTA1 USP43 TIAL1 KRT36 STARD3NL AC009133.4 GMCL1 ENSG00000256407
RPL23AP10 ANKRD12 CRACDL AC091271.1 GGA1 ENSG00000242444 LINC01982 CST13P CA12 KBTBD6-DT REEP5 SNORA17A CDIPTOSP PHLDA1 RNASEH2A SEPTIN10 COQ2 BMP1 GPR158 NUP35 VMP1 LAMC1 RHOBTB3 ZC3H11A SREK1IP1
